Organism: Danio rerio
Source: Alliance of Genome Resources disease annotations
Evidence codes: IEA electronic annotation

Associated genes (2):
- ngfa (nerve growth factor a (beta polypeptide)): implicated via orthology, IEA based on Ngf (Rno) | marker via orthology, IEA based on NGF (Hsa)
- ngfb (nerve growth factor b (beta polypeptide)): marker via orthology, IEA based on NGF (Hsa) | implicated via orthology, IEA based on Ngf (Rno)

Disease: neurogenic bladder
Dysfunction of the URINARY BLADDER due to disease of the central or peripheral nervous system pathways involved in the control of URINATION. This is often associated with SPINAL CORD DISEASES, but may also be caused by BRAIN DISEASES or PERIPHERAL NERVE DISEASES.
Identifier: DOID:12143
Synonyms: Atonic Neurogenic Bladder; Bladder Neurogenesis; Neurogenic Bladder Disorder; neurogenic bladder disorders; Neurogenic Dysfunction of the Urinary Bladder; neurogenic urinary bladder
Parent terms: is a bladder disease; is a Neurologic Manifestations
